Organism: Homo sapiens
Source: miEAA, NPInter mature

microRNAs (27):
- hsa-miR-208a-3p
- hsa-miR-21-3p
- hsa-miR-499a-3p
- hsa-miR-548e-3p
- hsa-miR-185-3p
- hsa-miR-302f
- hsa-miR-212-3p
- hsa-miR-4310
- hsa-miR-132-3p
- hsa-miR-208b-3p
- hsa-miR-1294
- hsa-miR-378a-5p
- hsa-miR-641
- hsa-miR-4644
- hsa-miR-490-3p
- hsa-miR-493-3p
- hsa-miR-642a-5p
- hsa-miR-3120-3p
- hsa-miR-28-3p
- hsa-miR-145-3p
- hsa-miR-5195-3p
- hsa-miR-3163
- hsa-miR-4277
- hsa-miR-4306
- hsa-miR-888-3p
- hsa-miR-107
- hsa-miR-103a-2-5p

microRNA set: HIC2
